Organism: Mus musculus
Source: Enrichr library MGI Mammalian Phenotype Level 4 2024
Set type: genes associated with a phenotype
Resource: http://www.informatics.jax.org/

Genes (41):
- Adipor1 (adiponectin receptor 1)
- Akr1b10 (aldo-keto reductase family 1, member B10)
- Atp5if1 (ATP synthase inhibitory factor subunit 1)
- Bglap (bone gamma carboxyglutamate protein)
- Bscl2 (BSCL2 lipid droplet biogenesis associated, seipin)
- Ccar2 (cell cycle activator and apoptosis regulator 2)
- Ccdc198 (coiled-coil domain containing 198)
- Ceacam1 (CEA cell adhesion molecule 1)
- Ces1g (carboxylesterase 1G)
- Clock (clock circadian regulator)
- Crtc1 (CREB regulated transcription coactivator 1)
- Csf2 (colony stimulating factor 2 (granulocyte-macrophage))
- Ctf1 (cardiotrophin 1)
- Dcaf11 (DDB1 and CUL4 associated factor 11)
- Ddit3 (DNA-damage inducible transcript 3)
- Esr1 (estrogen receptor 1 (alpha))
- Fbn1 (fibrillin 1)
- Ffar4 (free fatty acid receptor 4)
- Foxo1 (forkhead box O1)
- Gdf15 (growth differentiation factor 15)
- Gpr26 (G protein-coupled receptor 26)
- Gyg1 (glycogenin 1)
- Il18 (interleukin 18)
- Letmd1 (LETM1 domain containing 1)
- Mc3r (melanocortin 3 receptor)
- Nadk2 (NAD kinase 2, mitochondrial)
- Ncor2 (nuclear receptor co-repressor 2)
- Ndufa1 (NADH:ubiquinone oxidoreductase subunit A1)
- Neu2 (neuraminidase 2)
- Nlrp3 (NLR family, pyrin domain containing 3)
- Npffr2 (neuropeptide FF receptor 2)
- Npy1r (neuropeptide Y receptor Y1)
- Npy2r (neuropeptide Y receptor Y2)
- Nsun2 (NOL1/NOP2/Sun domain family member 2)
- Nucks1 (nuclear casein kinase and cyclin-dependent kinase substrate 1)
- Opn3 (opsin 3)
- SERPINA3
- Sik2 (salt inducible kinase 2)
- Socs2 (suppressor of cytokine signaling 2)
- Tbc1d4 (TBC1 domain family, member 4)
- Xaf1 (XIAP associated factor 1)

Set: Decreased Energy Expenditure MP:0004890
